Organism: Homo sapiens
Source: DGIdb

Targets (6):
- CYP3A4 (cytochrome P450 family 3 subfamily A member 4): NCI
- ERBB2 (erb-b2 receptor tyrosine kinase 2): NCI
- NFE2L2 (NFE2 like bZIP transcription factor 2): NCI
- RARA (retinoic acid receptor alpha): NCI
- TGFB1 (transforming growth factor beta 1): NCI
- VWF (von Willebrand factor): NCI

Compound: ISOFLAVONES
